# PMC8477010-Table 7.XLSX-C5 BP - Down-Unnamed 12

Organism: Homo sapiens
Source: Enrichr library Rummagene signatures
Set type: gene sets mined from supplementary tables of open-access papers
Resource: https://rummagene.com/

Labelled down (67):
ADCY1, ADCY2, ADCY3, ADCY4, ADCY5, ADCY6, ADCY7, ADCY8, ADCY9, ADORA1, ADRA2A, AKAP12, AKAP5, CASR, CHRM1, CHRM2, CHRM3, CHRM4, CHRM5, CORT, DRD2, DRD3, EDN1, EDNRA, FLNA,
GABBR1, GNAI1, GNAI2, GNAI3, GNAL, GNAZ, GPR176, GPR37, GPR37L1, GRIK3, GRM2, GRM3, GRM4, GRM7, GRM8, HRH3, HTR1A, HTR1B, HTR1D, HTR1F, HTR5A, LPAR1, MCHR1, NPR3, NPY1R,
NPY2R, OPRD1, OPRK1, OPRL1, OPRM1, P2RY1, P2RY12, PALM, PDE2A, PRMT5, PSAP, RGS2, RIC8A, RXFP2, S1PR1, S1PR3, SSTR2

Study: PMC8477010
